# Transcriptional Regulation by NPAS4

Organism: Homo sapiens
Source: Harmonizome dataset Reactome Pathways 2024
Set type: pathway
Association: protein-pathway associations from curated pathways
Measurement: association by literature curation

Genes (34):
AGO1, AGO2, AGO3, AGO4, ARNT, ARNT2, BDNF, BMAL1, CDK5, CDK5R1, CREBBP, FOS, GEM, INS, IQSEC3, KCNIP3, MAGED1, MAPK1, MAPK3, MDM2, MOV10, NAMPT, NPAS4, NR3C1, PLK2,
RBFOX3, REST, RET, SRF, SYT10, TNRC6A, TNRC6B, TNRC6C, XPO1

Link: https://reactome.org/PathwayBrowser/#/R-HSA-9634815
